# MP:0005627 increased circulating potassium level

Organism: Mus musculus
Source: Enrichr library MGI Mammalian Phenotype 2017
Set type: genes associated with a phenotype

Genes (40):
- Abcb11 (ATP-binding cassette, sub-family B member 11)
- Ajap1 (adherens junction associated protein 1)
- Ar (androgen receptor)
- Arrb2 (arrestin, beta 2)
- C5ORF30
- Cldn13 (claudin 13)
- Cln3 (CLN3 lysosomal/endosomal transmembrane protein, battenin)
- Cyb561a3 (cytochrome b561 family, member A3)
- Cyb5d1 (cytochrome b5 domain containing 1)
- Cyfip2 (cytoplasmic FMR1 interacting protein 2)
- Cyp11b1 (cytochrome P450, family 11, subfamily b, polypeptide 1)
- Ercc3 (excision repair cross-complementing rodent repair deficiency, complementation group 3)
- Hsd17b1 (hydroxysteroid (17-beta) dehydrogenase 1)
- Jam2 (junction adhesion molecule 2)
- Lepr (leptin receptor)
- Mc2r (melanocortin 2 receptor)
- Nedd4l (neural precursor cell expressed, developmentally down-regulated gene 4-like)
- Nr3c2 (nuclear receptor subfamily 3, group C, member 2)
- Pik3c2a (phosphatidylinositol-4-phosphate 3-kinase catalytic subunit type 2 alpha)
- Postn (periostin, osteoblast specific factor)
- Pou3f3 (POU domain, class 3, transcription factor 3)
- Pou3f4 (POU domain, class 3, transcription factor 4)
- Tep1 (telomerase associated protein 1)
- Rab5a (RAB5A, member RAS oncogene family)
- Rdh16 (retinol dehydrogenase 16)
- REN
- Rrad (Ras-related associated with diabetes)
- Ryr1 (ryanodine receptor 1, skeletal muscle)
- Scnn1g (sodium channel, nonvoltage-gated 1 gamma)
- Scube3 (signal peptide, CUB domain, EGF-like 3)
- Setd6 (SET domain containing 6)
- Slc38a10 (solute carrier family 38, member 10)
- Tsc22d3 (TSC22 domain family, member 3)
- Txnip (thioredoxin interacting protein)
- Umod (uromodulin)
- Vsig8 (V-set and immunoglobulin domain containing 8)
- Wnk4 (WNK lysine deficient protein kinase 4)
- Wwox (WW domain-containing oxidoreductase)
- Zbtb20 (zinc finger and BTB domain containing 20)
- Zzef1 (zinc finger, ZZ-type with EF hand domain 1)
